# Decreased Basal Metabolism MP:0020234

Organism: Mus musculus
Source: Enrichr library MGI Mammalian Phenotype Level 4 2024
Set type: genes associated with a phenotype
Resource: http://www.informatics.jax.org/

Genes (11):
- Cavin1 (caveolae associated 1)
- Dll1 (delta like canonical Notch ligand 1)
- Tbc1d4 (TBC1 domain family, member 4)
- Acot13 (acyl-CoA thioesterase 13)
- Oma1 (OMA1 zinc metallopeptidase)
- Pitrm1 (pitrilysin metallepetidase 1)
- Umod (uromodulin)
- Htr6 (5-hydroxytryptamine (serotonin) receptor 6)
- Ndufa1 (NADH:ubiquinone oxidoreductase subunit A1)
- Nucks1 (nuclear casein kinase and cyclin-dependent kinase substrate 1)
- Uqcrfs1 (ubiquinol-cytochrome c reductase, Rieske iron-sulfur polypeptide 1)
